Organism: Homo sapiens
Source: miEAA, NPInter mature

microRNAs (10):
- hsa-miR-892b
- hsa-miR-567
- hsa-miR-4259
- hsa-miR-4307
- hsa-miR-483-3p
- hsa-miR-431-3p
- hsa-miR-552-3p
- hsa-miR-193a-3p
- hsa-miR-1227-3p
- hsa-miR-3122

microRNA set: NOP14
